Organism: Mus musculus
Source: Alliance of Genome Resources curated wild-type expression
Aspect: anatomical structure

Genes expressed here (1):
- Fgfr2 (fibroblast growth factor receptor 2): (TS22, RNA in situ) PMID:27590203

Structure: maxillary sinus gland primordium epithelium
Identifier: EMAPA:38110
Parent terms: part of maxillary sinus gland primordium; part of maxillary sinus epithelium
